microRNA set: Zfp1
Species: Mus musculus
Database: miEAA, miRTarBase mature

microRNAs (6):
mmu-miR-3473c, mmu-miR-369-3p, mmu-miR-374b-5p, mmu-miR-3961, mmu-miR-615-3p, mmu-miR-760-5p
